Organism: Homo sapiens
Source: Harmonizome dataset GO Cellular Component Annotations 2025
Set type: cellular component
Association: gene-cellular component associations from curated gene annotations
Measurement: association by literature curation

Genes (10):
- B3GALT6 (beta-1,3-galactosyltransferase 6)
- GOSR1 (golgi SNAP receptor complex member 1)
- HID1 (HID1 domain containing)
- HLA-A (major histocompatibility complex, class I, A)
- MAN2A1 (mannosidase alpha class 2A member 1)
- ST3GAL1 (ST3 beta-galactoside alpha-2,3-sialyltransferase 1)
- TMEM59 (transmembrane protein 59)
- YIPF1 (Yip1 domain family member 1)
- YIPF2 (Yip1 domain family member 2)
- YIPF6 (Yip1 domain family member 6)

Set: Golgi medial cisterna
The middle Golgi cisterna (or cisternae). (Gene Ontology, GO_0005797)
Link: http://amigo.geneontology.org/amigo/term/GO:0005797
